Organism: Mus musculus
Source: miEAA, miRTarBase mature

microRNAs (8):
mmu-miR-10a-5p, mmu-miR-10b-5p, mmu-miR-1195, mmu-miR-3082-5p, mmu-miR-339-5p, mmu-miR-5135, mmu-miR-665-3p, mmu-miR-706

microRNA set: Mroh1
